ErbB-2 class receptor binding (GO:0005176)
Homo sapiens, miEAA, GO Annotations indirect mature

microRNAs (61):
hsa-miR-1183 hsa-miR-130a-3p hsa-miR-130a-5p hsa-miR-130b-3p hsa-miR-141-3p hsa-miR-145-5p hsa-miR-150-5p hsa-miR-155-5p hsa-miR-16-2-3p hsa-miR-183-5p hsa-miR-195-3p hsa-miR-200a-3p hsa-miR-200b-3p hsa-miR-200c-3p hsa-miR-204-5p hsa-miR-211-5p hsa-miR-219a-1-3p hsa-miR-2277-3p hsa-miR-23a-3p hsa-miR-23b-3p hsa-miR-23c hsa-miR-26b-5p hsa-miR-301a-3p hsa-miR-301b-3p hsa-miR-3180-5p
hsa-miR-32-5p hsa-miR-335-5p hsa-miR-33a-5p hsa-miR-3614-3p hsa-miR-3660 hsa-miR-3666 hsa-miR-3672 hsa-miR-378a-5p hsa-miR-3977 hsa-miR-429 hsa-miR-4295 hsa-miR-433-3p hsa-miR-4526 hsa-miR-454-3p hsa-miR-4635 hsa-miR-4662a-3p hsa-miR-4704-3p hsa-miR-4755-5p hsa-miR-488-3p hsa-miR-5006-3p hsa-miR-5195-3p hsa-miR-5197-3p hsa-miR-623 hsa-miR-6734-3p hsa-miR-6740-3p
hsa-miR-6819-3p hsa-miR-6832-3p hsa-miR-6843-3p hsa-miR-6848-3p hsa-miR-6864-3p hsa-miR-6877-3p hsa-miR-7154-5p hsa-miR-7159-3p hsa-miR-8081 hsa-miR-873-3p hsa-miR-877-3p
